Organism: Homo sapiens
Source: Harmonizome dataset GO Biological Process Annotations 2015
Set type: biological process

Genes (161):
TRIM27, BARD1, SNX12, MDFI, ANXA1, FAM3D, TNFRSF21, LRRC32, UTS2, PPM1A, FKBP1B, DRD2, FBXW11, MXI1, SOX4, TXN, PRKN, NFKBIE, MDFIC, GHRL, SUFU, CD34, FAM89B, USP17L2, PDE8B,
NFKBIL1, ACVR1C, GAS6, CABP1, HMGCR, GHSR, TBC1D10C, DACT3, APC2, RAB11FIP1, CD36, APOD, C1QTNF3, ERP29, SNX3, RHBDF1, NR1H3, LYPLA1, UACA, PBLD, NDFIP1, IL10, GOPC, NLRP12, SP100,
EMD, RAB11FIP3, LGR4, PTPN11, FFAR4, PARK7, NFKBIA, ITGB1BP1, MTOR, PKIG, INPP5K, SERGEF, LILRB1, NPFF, DMTN, PPP3CA, SRGN, SFRP1, PKDCC, BMP8A, KCNJ11, SFRP5, CSK, CYLD, YWHAB,
PKIA, ANGPT1, FLNA, BANK1, TNF, LRRK2, STXBP5L, IL6, SYTL4, DAB2IP, NF1, PIM3, RABGEF1, LITAF, DYRK2, G3BP2, TNFRSF4, NDFIP2, TACC3, F2R, PDE2A, CIDEA, INHBB, UCP2, IL1B,
NDUFAF2, PPM1B, OPRM1, ANXA4, PSMD10, LATS1, TNFSF4, FZD1, FAF1, IRS1, IL36RN, FOXP3, SREBF1, SSC5D, PKD2, TNFRSF9, DRD3, RSAD2, PFKL, PTGER4, BMP7, INS, ADRA2A, C5AR2, THRA,
SNAI2, KCNE1, CCDC22, PSMD9, WWP2, CDK5, RGCC, F2RL1, SRI, REST, PARP10, AXIN2, APOA1, RANGAP1, DPH3, HADH, LYPLAL1, WWTR1, IFNA2, TONSL, RHBDF2, APOA2, BTN2A2, DRD4, SIRT4,
MIDN, ADIPOQ, GDI1, GSK3B, NLRP3, MAPK7, CHP1, IL33, RAB23, RAB11FIP5, PKD1

Gene set: negative regulation of protein transport
Any process that stops, prevents, or reduces the frequency, rate or extent of the directed movement of a protein into, out of or within a cell, or between cells, by means of some agent such as a transporter or pore. (Gene Ontology, GO_0051224)
Link: http://amigo.geneontology.org/amigo/term/GO:0051224
